Organism: Drosophila melanogaster
Source: Gene Ontology annotations
Aspect: biological process
Evidence codes: IBA biological aspect of ancestor; IEA electronic annotation; IMP mutant phenotype; ISS sequence or structural similarity; NAS non-traceable author statement; TAS traceable author statement

Genes annotated directly (15):
- CG17221 (uncharacterized protein): involved in, IMP PMID:37884807; IBA; IEA
- CG9410 (uncharacterized protein): involved in, ISS
- Coq2 (Coenzyme Q biosynthesis protein 2): involved in, NAS PMID:25126050; IMP PMID:39864756; ISS; IBA; 1 more
- Coq3 (Coenzyme Q3): involved in, NAS PMID:25126050; IMP PMID:39864756; IEA; IBA
- Coq4 (Coenzyme Q4): involved in, TAS PMID:39864756; IEA; ISS; IBA
- Coq5 (Coenzyme Q5): involved in, NAS PMID:25126050; IMP PMID:39864756; ISS; IBA; 1 more
- Coq6 (Coenzyme Q6): involved in, IMP PMID:39864756; IEA; ISS; IBA
- Coq7 (Coenzyme Q7): involved in, NAS PMID:25126050; IMP PMID:39864756; IEA; ISS; 1 more
- Coq8 (Coenzyme Q8): involved in, IMP PMID:39864756; ISS; IBA
- Coq9 (Coenzyme Q9): involved in, IMP PMID:39864756; IEA; ISS; IBA
- dare (defective in the avoidance of repellents): involved in, ISS
- Fdx1 (Ferredoxin 1): involved in, ISS
- ND-39: involved in, IBA
- Pdss2 (Decaprenyl diphosphate synthase subunit 2): involved in, IMP PMID:39864756; IBA
- qless (qless): involved in, IMP PMID:20889762; IMP PMID:39864756; IBA

GO term: ubiquinone biosynthetic process
The chemical reactions and pathways resulting in the formation of ubiquinone, a lipid-soluble electron-transporting coenzyme.
Identifier: GO:0006744
Synonyms: coenzyme Q biosynthesis; coenzyme Q biosynthetic process; ubiquinone anabolism; ubiquinone biosynthesis; ubiquinone formation; ubiquinone synthesis
Parent terms: is a ubiquinone metabolic process; is a quinone biosynthetic process
